PMC7011134-JCMM-24-2145-s019.xlsx-FLT3-ITD Mid V DMSO-id FLT3
Homo sapiens, Enrichr library Rummagene kinases

Study: PMC7011134
Set type: gene sets mined from supplementary tables of open-access papers
Resource: https://rummagene.com/

Genes (263):
ABCB10, ACHE, ACSL4, ADAM8, ADGRG5, ADM2, AFMID, ALAD, ALDH3A1, ALOX12, ANKRD23, ANXA1, ANXA5, ARHGEF18, ARID5A, ARID5B, ART4, ARVCF, ASAP1, ASB11, AVIL, BCAR1, BCL2L1, BHLHE40, BNIP3,
BRWD1, C1QTNF1, C3, C3AR1, C5AR1, C5AR2, CAPN3, CASTOR1, CCL18, CCL3, CCL3L1, CCL3L3, CD53, CD55, CD69, CEBPB, CELF4, CIRBP, CISH, CLEC5A, COL4A2, COL5A1, COQ8A, COX6A2, CPT1A,
CTSO, CXCL10, CYTIP, DDIT3, DDX43, DMPK, DNAJC6, DUSP5, EGFL6, EGR3, ENAH, ERO1A, ESPNL, F2RL2, FAM178B, FAM3C, FAT2, FCGR1A, FCGR1BP, FGF23, FLACC1, FN3K, FRAT1, FURIN, GAS7,
GGT5, GLIPR2, GP5, GPR141, GRAP2, GSTT1, H1-2, H1-3, H2AZ2, HEMGN, HEMK1, HID1, HMGCS1, HMOX1, HSCB, HSPA5, ICA1L, ICAM4, ID1, ID2, IER3, IFIT1, IFIT1B, IFT57, IKZF4,
IL15, IL2RA, IL34, IL4R, INAFM1, ITGA2, ITGAM, ITGB7, JUN, JUP, KCNG2, KDM6B, KLF1, KLHL24, KY, LAT, LBH, LCP2, LDHC, LFNG, LRP12, LTA, LTBP4, MAFF, MAP1B,
MC5R, MED12L, METRNL, METTL27, MFSD2B, MGAT5, MTAP, MTMR9, MTURN, MUC20, MUC6, MYCN, MYLK3, N4BP2L1, NAB2, NCF1, NCF1B, NCF1C, NEDD9, NFIL3, NFKBIA, NIBAN2, NLRP10, NME7, NMNAT3,
NQO1, NR4A2, NRIP1, NRXN1, NUPR1, OLFM3, OSBPL1A, P4HA1, PADI2, PARVB, PDCD4, PDZK1IP1, PER3, PGLYRP1, PGLYRP2, PHLDA1, PIK3C2G, PILRB, PIM1, PIM2, PIM3, PLAUR, PLEKHF1, PODNL1, PODXL,
POU6F1, PPP1R16B, PRG2, PRMT8, PROX2, PSD, PSTPIP1, PVR, PYROXD2, RAB37, RAI14, RAMP1, RARA, RELB, RGL1, RGS12, RHAG, RHOC, RHOF, RHOJ, RHOQ, RIPOR1, RNF150, S100A4, SCAMP5,
SCIN, SELE, SERPINE1, SGSH, SLC11A1, SLC2A1, SLC2A14, SLC2A3, SLC2A6, SLC30A2, SLC45A4, SLC7A11, SLFN5, SMIM5, SNX2, SNX24, SNX29, SNX29P2, SOCS1, SOCS3, SPARC, SPP1, ST3GAL1, ST3GAL2, STING1,
STOM, STON2, SYTL3, TCP11L2, TIGIT, TM4SF19, TMEM131L, TMEM140, TMEM175, TMEM184A, TMEM191B, TMEM191C, TMEM260, TNF, TNFRSF14, TNFRSF9, TNFSF14, TNFSF4, TPM4, TPRA1, TRAF1, TREML1, TRIB1, TRIB3, TRIM2,
TRIM58, TRPV2, TSPAN13, TSPO, TSPOAP1, TUBB6, VAMP5, VGF, VIPR2, XYLT1, YPEL2, YPEL3, ZBTB16
